positive regulation of fibroblast growth factor receptor signaling pathway (GO:0045743)
Danio rerio, FishEnrichr library GO Biological Process GeneRIF Predicted zscore

Set type: genes predicted for the term from their co-expression with genes already linked to it

Genes (75):
actl6a, ajuba, akap12b, alcamb, arf1, aspm, atoh1a, cad, cdh1, cdk2, ctcf, ctnna1, cxadr, cyp26a1, dhfr, dld, dlx3b, dpy30, dvl2, efnb2b, elavl1a, epcam, ephb4b, esco2, fbl,
foxa3, fzd7a, gpc4, gsc, gspt1l, hells, hes3, id1, igf2bp1, ism1, lamb1a, lft1, lmo7b, metap2b, ncaph, net1, nog1, nucleolin, nusap1, otol1a, pard6gb, pcsk5a, prpf8, racgap1, rarab,
rbm24a, ror2, ruvbl2, s100s, sae1, sall4, selenoh, six1b, slc16a1b, slc17a8, smarca4a, smo, snai1a, sox21a, ssrp1a, sulf1, tdgf1, tnpo2a, utp25, vangl2, wee1, wls, wnt5b, yap1, ybx1
